GO term: axon midline choice point recognition
Species: Sus scrofa
Database: Gene Ontology annotations
Description: The recognition of molecules at the central nervous system midline choice point by an axon growth cone; this choice point determines whether the growth cone will cross the midline.
Identifier: GO:0016199
Parent terms: is a axon choice point recognition
Aspect: biological process
Evidence codes: IEA electronic annotation; ISS sequence or structural similarity

Genes annotated directly (4):
- ROBO3 (roundabout guidance receptor 3): involved in, IEA
- ROBO1 (roundabout guidance receptor 1): involved in, IEA
- ROBO2 (roundabout guidance receptor 2): involved in, IEA
- APP (amyloid beta precursor protein): involved in, ISS
